# DDX20

Organism: Homo sapiens
Source: miEAA, miRTarBase mature

microRNAs (8):
- hsa-miR-6720-5p
- hsa-miR-421
- hsa-miR-3123
- hsa-let-7b-5p
- hsa-miR-6512-3p
- hsa-miR-324-5p
- hsa-miR-4267
- hsa-miR-4709-3p
